Organism: Schizosaccharomyces pombe
Source: PomBase single-locus phenotype annotations

Genes whose perturbation gives this phenotype (2):
- ssm4 (dynactin microtubule-binding subunit, p150-Glued Ssm4): ssm4-dC540 (partial_amino_acid_deletion, Not assayed or wild type, microscopy) PMID:25736293
- arp1 (centractin family actin-like protein Arp1): arp1delta (deletion, microscopy) PMID:25736293

Phenotype: abolished microtubule anchoring at cell cortex of cell tip during meiotic cell cycle
A cell phenotype in which microtubule anchoring at the cell cortex of the cell tip does not occur during the meiotic cell cycle. Normally, anchoring maintains the localization of microtubules with their plus ends at the cell cortex.
Identifier: FYPO:0005988
Synonyms: abolished microtubule anchoring at cell tip cortex during meiotic cell cycle; abolished microtubule cortical anchoring at cell tip during meiotic cell cycle
Parent terms: is a abnormal protein localization during meiotic cell cycle; is a abnormal protein localization to cell tip; is a localization phenotype during meiotic cell cycle
